GO term: positive regulation of DNA topoisomerase (ATP-hydrolyzing) activity
Species: Homo sapiens
Database: Gene Ontology annotations
Description: Any process that activates or increases the frequency, rate or extent of DNA topoisomerase (ATP-hydrolyzing) activity.
Identifier: GO:2000373
Synonyms: positive regulation of deoxyribonucleic topoisomerase activity; positive regulation of DNA topoisomerase IV activity; positive regulation of DNA topoisomerase type II activity; positive regulation of topoisomerase II; positive regulation of type II DNA topoisomerase activity
Parent terms: is a positive regulation of ATP-dependent activity; is a positive regulation of catalytic activity
Aspect: biological process
Evidence codes: IDA direct assay; IMP mutant phenotype; ISS sequence or structural similarity

Genes annotated directly (3):
- SETMAR (SET and mariner transposase domain methyltransferase): involved in, IDA PMID:18790802; IMP PMID:20457750
- PLSCR1 (phospholipid scramblase 1): involved in, IDA PMID:17567603
- HNRNPU (heterogeneous nuclear ribonucleoprotein U): involved in, ISS
